# PD246893

Organism: Homo sapiens
Source: Probes & Drugs

Targets (6):
- FBXO3 (F-box protein 3): biochemical pActivity 4.75
- CYP2A6 (cytochrome P450 family 2 subfamily A member 6): biochemical pActivity 5.18; cellular pActivity 5.96
- ALDH1A1 (aldehyde dehydrogenase 1 family member A1): biochemical pActivity 4.4
- IMPA1 (inositol monophosphatase 1): biochemical pActivity 4.85
- CYP1A2 (cytochrome P450 family 1 subfamily A member 2): biochemical pActivity 4.8
- CYP3A4 (cytochrome P450 family 3 subfamily A member 4): biochemical pActivity 4.19
